peptide YY receptor activity
Canis lupus familiaris, Gene Ontology annotations

Combining with gut peptide YY to initiate a change in cell activity.

Identifier: GO:0001601
Parent terms: is a neuropeptide Y receptor activity
Aspect: molecular function
Evidence codes: IBA biological aspect of ancestor; IEA electronic annotation

Genes annotated directly (4):
- NPY5R (neuropeptide Y receptor Y5): enables, IBA; IEA
- NPY4R (neuropeptide Y receptor Y4): enables, IBA; IEA
- NPY1R (neuropeptide Y receptor Y1): enables, IBA; IEA
- NPY2R (neuropeptide Y receptor Y2): enables, IEA
